Organism: Homo sapiens
Source: ChEA3 tissue library, breast
Content: genes co-expressed with the factor in samples of this tissue

Co-expressed genes (300):
IGLV3-13, DNM1P49, CLK4, AC114755.4, RP11-435I10.6, MTCO3P41, RP11-467J12.2, RP11-431K24.2, AC009500.2, OR10A2, RP11-350G8.4, RP11-451O13.1, OR4F1P, OR7E1P, RP11-335E14.1, RP11-260N14.1, CSPG4P5, SIGLEC18P, RP13-34L8.7, RP11-347C12.8, RP11-241I20.1, SUB1P2, FBXO31, YWHABP1, FEN1P1,
RP11-645C24.4, IFNNP, RADIL, RP11-57A19.4, TRBV22-1, AC138647.1, OR52P2P, RGP1, CTC-431G16.3, RP11-2L13.1, OR7E15P, DDX18P6, AC012362.3, ALG1L13P, LMAN1L, HMGB3P19, RP11-810P12.1, ST13P5, RP11-126F18.2, HLA-DPA3, TUBB2B, AL022344.2, WFDC13, GFY, CTD-2197M16.1,
PCNAP1, PGA4, MARK2P13, PANX3, PPIAP19, SNRPGP3, MTATP6P21, SLC9A3P1, OR9I2P, RP5-965K10.3, RP11-121C6.4, RP11-146P2.1, RPSAP17, CHCHD4P3, CEACAMP11, OR2L3, RPL26P34, CYP4A26P, ZNF256, HNRNPCL3, RP11-471B18.1, MTCO3P35, RP3-384D21.2, LL22NC03-84E4.13, NRBF2P4,
NOS2P1, RP11-547L9.1, RPL21P112, RYR1, AC013442.1, TRIM50, RP11-353J17.3, DUSP5P2, KCNQ2, RPL22P19, DUX4L7, IGHVII-26-2, GSTM4, CUL1P1, ZNF426, KLF17P2, CYP4F24P, AP000436.4, RP11-560L11.1, IGLV3-26, GOLM2P1, RP11-19P22.6, MTATP6P22, OR5D16, WBP1LP10,
CHRND, ENPP7P13, CTD-2007F2.1, CHCHD2P5, RPL29P30, SCP2D1, CNOT4P1, PDE6C, USP17L27, USP17L28, USP17L29, USP17L30, RPS6P23, MIOXP1, OTOL1, KRT8P13, RP11-666O2.1, TACR3, RP11-407N8.4, FTLP5, BANF2, RP11-822E23.4, FAM86B3P, RP13-75G22.1, RP11-325P15.1,
RPL31P47, CST11, RP11-378I6.2, TIMM21, RPS2P2, HIPK4, BSNDP4, RP11-822E23.5, ZNF343, OR2N1P, FOXN3P1, TPTE2P3, FSCB, USP17L24, USP17L25, USP17L26, RLBP1, RP5-1053E7.3, OR5B19P, RP11-643N23.1, NELFA, DEFB107A, RP11-697E2.12, PGA3, BIN1,
OR10AC1, OR7E105P, ADAM6, RP11-885B4.2, RP11-1114A5.6, RP11-736K12.1, TMEM114, DUX4L20, DUX4L22, DUX4L23, DUX4L24, RP1-209B5.2, CH17-8C20.4, PIGZ, ISCU, RP11-174F8.1, RP11-347J14.4, CH17-333M13.1, AC026369.1, KRT18P2, TPK1, OR11H6, RP11-72M10.8, TTLL2, RP11-274J7.3,
RPSAP62, RP11-153M7.1, PGLYRP4, SLC16A1P1, RASSF5, ZNF557, RP11-395M19.1, GFRA4, IFNL4P1, RP11-462H3.2, DEFB107B, CYP3A51P, FAM90A17, RP11-19P22.2, TAS2R42, NUBP1, MTND6P6, AC005351.1, HNRNPA1P17, GS1-111G14.1, RP11-810K23.6, CTD-2206N4.4, OR4N1P, KIF2B, RP11-51L5.4,
ZNF707, HS3ST6, MTND5P25, RP11-1109M24.15, RPL4P1, WFDC10A, IGHVIII-26-1, LEUTX, OR52E6, DSTNP2, AC079776.4, AP000654.5, UBTFL1, LRRC37A7P, RP1-43O17.2, RP11-16O13.1, OR4C12, TATDN3, NPAP1P2, OR4X2, NAALADL1, RPSAP63, HTR1D, TAS2R5, NPAS1,
FP325317.1, TLX1, RP11-420A21.1, UNCX, FOXN4, CH17-164J11.1, CEACAMP10, CD5, TRIM34, OR4K14, COQ8A, KIAA1755, TPRKBP1, GJB3, AC006466.5, CYP3A7-CYP3A51P, AC092642.1, ZNF454, RP11-15B24.3, CSPG4P4Y, MTCO3P45, AC012454.4, RFPL4AP1, CSPG4P3Y, OR4A16,
SPNS2, KCNS2, HAUS4P1, POMGNT2, ZPR1P1, SLC2A7, HSD11B2, LRTM2, GSC, STK11IP, EIF4A3P1, KCNJ9, MRPS18AP1, RP13-580B18.1, RNF112, KRTAP10-7, FKBP6, RP11-627D16.2, RP11-15J10.8, SULT4A1, GDF3, PPATP1, ARNT2, RP11-566K19.5, ATP6V0D1,
DNM1P34, ELOA2, MLIP, RPL13AP17, C1QL2, ARL2BPP3, VRTN, AC005682.6, TMPRSS11BNL, ZNF230, OR10A7, RP11-267N12.2, SPN, RP5-828K20.1, GOLGA8R, RP11-257I8.1, IL22, SPRR4, RP11-443I9.1, REC114, CCND3P1, ATP5MC1P6, RP11-692C23.1, SFTPB, RP11-104C4.2

Transcription factor: LHX3 (LIM homeobox 3)
